WDR90
Homo sapiens, miEAA, NPInter mature

microRNAs (7):
hsa-miR-106a-3p, hsa-miR-1306-3p, hsa-miR-147b-3p, hsa-miR-149-3p, hsa-miR-3064-3p, hsa-miR-331-3p, hsa-miR-6504-3p
